Transcription factor: LCOR (ligand dependent nuclear receptor corepressor)
Species: Homo sapiens
Database: TFLink, small- and large-scale evidence

Targets (3):
- CDH1 (cadherin 1)
- CDKN1A (cyclin dependent kinase inhibitor 1A)
- FZR1 (fizzy and cell division cycle 20 related 1)
